Organism: Caenorhabditis elegans
Source: Gene Ontology annotations
Aspect: biological process
Evidence codes: IEA electronic annotation

Genes annotated directly (2):
- Y71A12B.10 (PB1 domain-containing protein): involved in, IEA
- tfg-1 (Protein tfg-1): involved in, IEA

GO term: COPII vesicle coat assembly
The addition of COPII proteins and adaptor proteins to ER membranes during the formation of transport vesicles, forming a vesicle coat.
Identifier: GO:0048208
Synonyms: COPII coating of ER-derived vesicle; COPII vesicle coat formation; COPII vesicle coating
Parent terms: is a vesicle coat assembly; is a protein-containing complex assembly; part of COPII-coated vesicle budding
